Organism: Homo sapiens
Source: Harmonizome dataset GO Molecular Function Annotations 2015
Set type: molecular function

Genes (36):
KCNB1, KCNE2, KCNG3, KCNA3, KCNF1, KCNQ4, KCNQ2, KCNS2, KCND3, KCNA1, KCNH2, KCNB2, KCNA5, KCNV1, KCND1, KCNG2, KCNQ5, KCNH1, KCNC4, KCNA7, KCNE1, KCNA2, KCNC3, KCNS3, KCND2,
KCNC2, KCNG4, KCNQ1, KCNA10, KCNS1, KCNC1, KCNV2, KCNQ3, KCNA4, KCNG1, KCNA6

Gene list: delayed rectifier potassium channel activity
Catalysis of the transmembrane transfer of a potassium ion by a delayed rectifying voltage-gated channel. A delayed rectifying current-voltage relation is one where channel activation kinetics are time-dependent, and activation is slow. (Gene Ontology, GO_0005251)
Link: http://amigo.geneontology.org/amigo/term/GO:0005251
